Cell type: T helper 17(Th17) cell, Gut
Species: Mus musculus
Database: CellMarker 2.0
Cell Ontology: CL:0000899
Papers: Gut CD4 + T cell phenotypes are a continuum molded by microbes, not by T H archetypes. Nature immunology 2021 (PMID 33462454)
Tissue: Gut
Condition: normal

Marker genes (2):
- Ccr6 (C-C motif chemokine receptor 6): experiment (PMID 33462454)
- Il1r2 (interleukin 1 receptor, type II): experiment (PMID 33462454)
